microRNA: rno-miR-30d-3p
Species: Rattus norvegicus
Database: miRDB v6.0
Method: targets predicted by MirTarget, scored from 50 to 100; a score above 80 is most likely real

Predicted targets, score 80 to 90 (84):
- Ankrd44 (ankyrin repeat domain 44)
- Vgll2 (vestigial-like family member 2)
- Tiam1 (TIAM Rac1 associated GEF 1)
- Fat1 (FAT atypical cadherin 1)
- Serpine1 (serpin family E member 1)
- Thoc2 (THO complex subunit 2)
- Slc24a2 (solute carrier family 24 member 2)
- Meox2 (mesenchyme homeobox 2)
- Kifap3 (kinesin-associated protein 3)
- Tmem132b (transmembrane protein 132B)
- Zfp612 (zinc finger protein 612)
- Hs3st5 (heparan sulfate-glucosamine 3-sulfotransferase 5)
- Capn6 (calpain 6)
- Mcm8 (minichromosome maintenance 8 homologous recombination repair factor)
- Runx1t1 (RUNX1 partner transcriptional co-repressor 1)
- Pno1 (partner of NOB1 homolog)
- Piwil4 (piwi-like RNA-mediated gene silencing 4)
- Ell3 (elongation factor for RNA polymerase II 3)
- Rock2 (Rho-associated coiled-coil containing protein kinase 2)
- Ccr1 (C-C motif chemokine receptor 1)
- Nemp1 (nuclear envelope integral membrane protein 1)
- Marcks (myristoylated alanine rich protein kinase C substrate)
- B4galt6 (beta-1,4-galactosyltransferase 6)
- Cyth3 (cytohesin 3)
- Ppp1r1c (protein phosphatase 1, regulatory (inhibitor) subunit 1C)
- Elk3 (ETS transcription factor ELK3)
- Cdkn1b (cyclin-dependent kinase inhibitor 1B)
- Ypel5 (yippee-like 5)
- Luc7l3 (LUC7 pre-mRNA splicing factor like 3)
- Dazl (deleted in azoospermia-like)
- Bccip (BRCA2 and CDKN1A interacting protein)
- Gria4 (glutamate ionotropic receptor AMPA type subunit 4)
- Eaf1 (ELL associated factor 1)
- Hcls1 (hematopoietic cell specific Lyn substrate 1)
- Prdm11 (PR/SET domain 11)
- Nup153 (nucleoporin 153)
- Cdk14 (cyclin-dependent kinase 14)
- Slc12a6 (solute carrier family 12, member 6)
- Nabp1 (nucleic acid binding protein 1)
- Epgn (epithelial mitogen)
- Otud6b (OTU deubiquitinase 6B)
- Cpsf2 (cleavage and polyadenylation specific factor 2)
- Cdk17 (cyclin-dependent kinase 17)
- Stox2 (storkhead box 2)
- Slc7a11 (solute carrier family 7 member 11)
- Usp24 (ubiquitin specific peptidase 24)
- Tmem41b (transmembrane protein 41B)
- Map1b (microtubule-associated protein 1B)
- Glra2 (glycine receptor, alpha 2)
- Ror1 (receptor tyrosine kinase-like orphan receptor 1)
- Ppat (phosphoribosyl pyrophosphate amidotransferase)
- Irs1 (insulin receptor substrate 1)
- Ube2f (ubiquitin-conjugating enzyme E2F (putative))
- Stk17b (serine/threonine kinase 17b)
- Tram1l1 (translocation associated membrane protein 1-like 1)
- Runx2 (RUNX family transcription factor 2)
- Fchsd2 (FCH and double SH3 domains 2)
- Camsap1 (calmodulin regulated spectrin-associated protein 1)
- Fdx1 (ferredoxin 1)
- Cep162 (centrosomal protein 162)
- Peg12 (paternally expressed 12)
- Mbtps2 (membrane-bound transcription factor peptidase, site 2)
- Macir (macrophage immunometabolism regulator)
- Vom2r32 (vomeronasal 2 receptor, 32)
- Dhx9 (DExH-box helicase 9)
- Atxn3 (ataxin 3)
- Radx (RPA1 related single stranded DNA binding protein, X-linked)
- Rgs7 (regulator of G-protein signaling 7)
- Dph3 (diphthamide biosynthesis 3)
- Zdhhc21 (zDHHC palmitoyltransferase 21)
- Tmem47 (transmembrane protein 47)
- Abcg2 (ATP binding cassette subfamily G member 2)
- Ermn (ermin)
- Selp (selectin P)
- Six4 (SIX homeobox 4)
- Csnk1g3 (casein kinase 1, gamma 3)
- Kcnb1 (potassium voltage-gated channel subfamily B member 1)
- Ttpal (alpha tocopherol transfer protein like)
- Nap1l2 (nucleosome assembly protein 1-like 2)
- Plscr1 (phospholipid scramblase 1)
- Zc3h11d (zinc finger CCCH-type containing 11D)
- Qtrt2 (queuine tRNA-ribosyltransferase accessory subunit 2)
- Smim11 (small integral membrane protein 11)
- Relt (RELT, TNF receptor)

Predicted targets, score 90 to 100 (41):
Kpnb1, Usp1, Arid4a, Hira, Sirt3, Slc25a33, Donson, Golm2, Mmp12, Aqp4, Fam151b, Traf6, Ankrd13c, Rarb, Crebbp, Ralb, Emc4, Mak16, Ccng1, Lrrtm2, Cav1, Tspan13, Tnfaip1, Hace1, Magt1,
Prkaa1, C2h4orf46, Cdc73, Ccdc184, Acyp2, Naa15, Tnrc6b, Arf6, Tob1, Elapor2, Rep15, Gcnt2, Clec7a, Ccdc80, Tshr, Cebpz

Transcript models since retired from RefSeq, score 80 or more (1):
NM_022857
